# Top 500 down genes for COVID-19 ARDs vs. non-COVID-19 ARDs for human trachea from GSE163426

Organism: Homo sapiens
Source: Enrichr library COVID-19 Related Gene Sets 2021
Set type: gene sets from coronavirus studies: infection signatures, host interactors and screen hits
Resource: https://maayanlab.cloud/covid19/

Genes (492):
ABCF3, ABHD17C, ACAA2, ACAD9, ACOT7, ACSM5, ACVR1, ADA, ADAMTS2, ADCY10, ADGRB2, ADORA2B, ADPRHL1, ADRB1, AFAP1L1, AGPAT1, AGPS, AHI1, AKAP10, AMACR, ANAPC2, ANKRD35, ANO6, APC2, APEX1,
APOL2, APPBP2, ARHGAP40, ARHGEF7, ARL2, ARL4A, ARRDC4, ARSA, ASRGL1, ATAD3B, ATRIP, B3GAT3, B4GALNT2, BATF3, BCAP29, BGN, BLOC1S4, BMF, BRIP1, C1GALT1C1, CA8, CADPS, CALB2, CARD6, CARS1,
CATSPER1, CBFB, CCDC62, CCDC85C, CCHCR1, CCL7, CCNA1, CCNB1IP1, CCR6, CCS, CD226, CD36, CDA, CDK7, CELF2, CELF3, CENPE, CEP162, CEP41, CHGB, CHUK, CKAP2, CKS1B, CLOCK, CLSTN1,
CNOT4, CNPY4, COA7, COBL, COL4A5, COL6A2, COPS6, COX20, CRIM1, CRISPLD1, CROT, CRYBG2, CRYM, CTF1, CUZD1, CYP11A1, CYTL1, DAPP1, DARS2, DCD, DCLK2, DDIAS, DDOST, DEGS1, DENND4C,
DHX15, DHX36, DHX58, DIXDC1, DKK3, DLX2, DNAJC30, DNMT3A, DOC2B, DOCK10, DPH3, DPP10, DPP6, DPYSL3, DUSP19, DYNC2I2, DYRK2, DZIP1L, ECT2L, EFHC2, EFNB2, EFNB3, EHHADH, EIF1AX, EIF2S2,
EIF5A2, EIF5B, ELL, ELP3, EMILIN2, ENTR1, EPHB2, EPS8L2, ERAP2, ERCC8, ESYT1, EVI5L, EXOSC4, EXPH5, F11R, FAM110C, FAM124A, FAM162A, FAM221B, FAM240A, FAT1, FBXL14, FBXO17, FBXO36, FBXO48,
FGD5, FGFRL1, FITM1, FRG2, FSBP, FSIP1, FUCA1, FZD3, FZR1, GAGE10, GAS2L3, GATAD2B, GCNT1, GCSH, GDAP1, GDNF, GFI1B, GIT2, GJD4, GLIPR1, GNAL, GPA33, GPATCH2L, GPATCH8, GPLD1,
GPR61, GPR85, GPRC5A, GPT2, GRIA2, GSTA2, GSTM5, GTPBP8, H2AB1, H4C2, HACD4, HCFC1, HDAC11, HIBADH, HLA-DRB5, HNF4A, HNRNPH3, HPS4, HRNR, HS3ST3B1, HTRA3, HTRA4, IDH3G, IGFL3, IL15,
IL20RB, IL24, IL4I1, ILK, ILKAP, INTS4, INTS9, JPH4, JPT2, KANK1, KAT5, KCNC4, KDM5C, KHDC4, KIAA0408, KIF18A, KIF21A, KIFBP, KLHL22, KLHL28, KLHL36, KRABD2, KRT13, LAPTM4A, LGMN,
LIM2, LIX1L, LMF2, LOC730098, LONRF1, LONRF2, LPCAT3, LPIN2, LRP4, LYSMD1, LZTR1, MAP6, MARF1, MCM8, MEAF6, MED7, MEF2D, MEIOB, MELK, METRN, MGAT4A, MIEF2, MISP, MOGS, MON1B,
MPC1, MPV17L, MRE11, MRFAP1L1, MRO, MROH1, MRPL10, MRPL40, MRPS15, MRPS21, MS4A6E, MSC, MSMO1, MSTO1, MTERF1, MTHFR, MTX2, MVB12A, MXD4, MYO15A, NAXE, NCAPG, NDUFV1, NEK2, NELFCD,
NHLRC1, NIBAN2, NIP7, NME9, NNMT, NNT, NOB1, NOC4L, NOL3, NOL4L, NPHP4, NPIPA3, NPTXR, NR2F6, NRIP1, NTAN1, OGFRL1, OLFML2B, OR2B11, OTUD5, PALMD, PARP11, PARP2, PARP9, PAX1,
PCBD2, PCDH7, PCED1B, PCYOX1, PDE10A, PDE5A, PDHB, PDK1, PDPR, PEX11A, PEX19, PFDN6, PHB1, PHKB, PHYH, PIAS2, PIAS4, PITPNC1, PLA2G1B, PLCB2, PLCH2, PM20D2, PMM1, PMPCA, POLDIP3,
POLR2H, POLR3H, POTEC, PPFIA3, PPIC, PRR11, PRRT2, PRXL2C, PSG4, PSG7, PSMB4, PSMD12, PSMG3, PYROXD1, RAB27B, RAD54B, RAET1G, RANBP3L, RARRES1, RASAL3, RBM14, REEP1, RHAG, RHBDL2, RIF1,
RINL, RNASE6, RNF103-CHMP3, RNF157, RNF38, RPF1, RRM1, RUFY3, RUNX2, RYR2, RYR3, S100A7, SAA1, SAXO5, SBF2, SCAND1, SCN2B, SCN4B, SCRG1, SDHAF2, SERF1A, SETD6, SEZ6, SF3B6, SFN,
SGCB, SGPP1, SH3YL1, SIGIRR, SIK1, SIKE1, SIVA1, SLC17A7, SLC1A6, SLC22A10, SLC22A9, SLC25A12, SLC25A21, SLC25A39, SLC26A6, SLC26A9, SLC30A9, SLC37A1, SLC38A5, SLC44A1, SLC44A4, SLC4A3, SMIM24, SMTN, SMTNL2,
SNTB2, SOX12, SPAAR, SRCIN1, SRM, SRPRA, STN1, STPG4, SUCLG2, SULT2B1, SUN1, SUPV3L1, TAF1C, TBC1D17, TBPL2, TCEAL3, TCP11, TEX2, TGFB3, THAP9, THOP1, TIA1, TIMMDC1, TINF2, TLE6,
TMED4, TMEM14C, TMEM222, TMEM244, TMEM53, TMEM63C, TMPRSS6, TMX3, TNFSF15, TNIP2, TPP2, TPRX1, TRIM16L, TRIM68, TRIP13, TRIP4, TTC28, TTLL3, TVP23A, TXK, U2AF1, UACA, UBE2J1, UBN2, UCK2,
UQCRFS1, USP30, UTP14A, VGF, VPS33B, VPS41, VPS54, WAPL, WBP11, WDR12, WDR19, WDR5, WDR62, WDR93, WFDC1, WRAP73, YIF1A, ZBTB42, ZC3HAV1L, ZFAND2A, ZFPL1, ZMIZ2, ZNF148, ZNF169, ZNF253,
ZNF26, ZNF282, ZNF311, ZNF316, ZNF318, ZNF428, ZNF540, ZNF574, ZNF655, ZNF676, ZNF684, ZNF692, ZNF71, ZNF778, ZNF786, ZNF862, ZSCAN31

Study: GSE163426
